# autosomal dominant nonsyndromic deafness 72

Organism: Mus musculus
Source: Alliance of Genome Resources disease annotations
Evidence codes: IEA electronic annotation

An autosomal dominant nonsyndromic deafness that has material basis in heterozygous mutation in the SLC44A4 gene on chromosome 6p21.

Associated genes (1):
- Slc44a4 (solute carrier family 44, member 4): implicated via orthology, IEA based on SLC44A4 (Hsa)

Identifier: DOID:0080268
Synonyms: autosomal dominant deafness 72; DFNA72; HEARING LOSS, AUTOSOMAL DOMINANT 72; SLC44A4-RELATED CONDITION
Parent terms: is a autosomal dominant nonsyndromic deafness
